prothoracic gland
Drosophila melanogaster, Alliance of Genome Resources curated wild-type expression

Component of the larval ring gland that is continuous with the corpus cardiacum at its ventroposterior end, encircles the aorta, and surrounds the medially-located corpus allatum at its dorsoanterior end (Dai and Gilbert, 1991; de Velasco et al., 2004; Nassel and Zandawala, 2020). It is composed of very few cells in the late embryo, but these increase in size and number during larval development (de Velasco et al., 2004). It produces ecdysone and is most active in the early wandering third instar (Dai and Gilbert, 1991; Nassel and Zandawala, 2020). During pupal development, its cells separate, shrink and degenerate and none are found attached to the adult corpus allatum or corpus cardiacum after eclosion (Dai and Gilbert, 1991).

Identifier: FBbt:00001724
Synonyms: PTG; thoracic gland
Parent terms: is a neurohemal organ; is a dorsal ectoderm derivative; part of larval ring gland

Genes expressed here (73):
- retn (retained): (third instar larval stage, in situ reporter) PMID:26429885
- dib (disembodied): (embryonic stage 12, RNA in situ) PMID:19289821; (embryonic stage 11, RNA in situ) PMID:19289821; 11 more
- ex (expanded): (larval stage, in situ reporter) PMID:9584098
- CG6118 (uncharacterized protein): (embryonic stage 14, RNA in situ); (embryonic stage 16, RNA in situ); 2 more
- Snmp1 (Sensory neuron membrane protein 1): (wandering third instar larval stage, immunohistochemistry) PMID:23637637; (wandering third instar larval stage, RNA in situ) PMID:23637637
- Dref (DNA replication-related element factor): (third instar larval stage, immunohistochemistry) PMID:23226617
- ouib (ouija board): (third instar larval stage, RNA in situ) PMID:26658797; (embryonic stage 16, RNA in situ) PMID:26658797; 2 more
- tsl (torso-like): (third instar larval stage, in situ reporter) PMID:23094137; (third instar larval stage, immunohistochemistry) PMID:23094137
- Cyp18a1 (Cytochrome P450 18a1): (early third instar larval stage, RNA in situ) PMID:20932968
- Dyrk2 (Dual-specificity tyrosine phosphorylation-regulated kinase 2): (embryonic stage 14, RNA in situ); (embryonic stage 16, RNA in situ); 2 more
- crq (croquemort): (wandering third instar larval stage, immunohistochemistry) PMID:23637637; (wandering third instar larval stage, RNA in situ) PMID:23637637
- eIF4EHP (eukaryotic translation initiation factor 4E homologous protein): (third instar larval stage, immunohistochemistry) PMID:26721418
- HLH54F (HLH54F): (embryonic stage 16, RNA in situ) PMID:19270399
- tor (torso): (wandering third instar larval stage, RNA in situ) PMID:19965758; (embryonic stage 17, RNA in situ) PMID:19965758
- Start1 (Start1): (adult stage, RNA in situ) PMID:14745013; (larval stage, RNA in situ) PMID:14745013; 1 more
- vvl (ventral veins lacking): (embryonic stage 15, RNA in situ); (embryonic stage 15, RNA in situ) PMID:24945799; 10 more
- dare (defective in the avoidance of repellents): (third instar larval stage, RNA in situ) PMID:10498693
- pnt (pointed): (wandering third instar larval stage, in situ reporter)
- CG9876 (uncharacterized protein): (embryonic stage 16, RNA in situ); (embryonic stage 13, RNA in situ); 2 more
- ttk (tramtrack): (larval stage, in situ reporter) PMID:9584098
- Bacc (Bacchus): (wandering third instar larval stage, in situ reporter)
- eEF1alpha1 (eukaryotic translation elongation factor 1 alpha 1): (larval stage, in situ reporter) PMID:9584098
- CG31676 (uncharacterized protein): (embryonic stage 13, RNA in situ); (embryonic stage 15, RNA in situ); 2 more
- Zip89B (Zinc/iron regulated transporter-related protein 89B): (third instar larval stage, in situ reporter) PMID:26545796
- rdog (red dog mine): (wandering third instar larval stage, in situ reporter)
- salm (spalt major): (larval stage, in situ reporter) PMID:9584098
- EcR (Ecdysone receptor): (prepupal stage, immunohistochemistry) PMID:8324824
- Met (Methoprene-tolerant): (second instar larval stage, in situ reporter) PMID:28522854; (third instar larval stage L1, in situ reporter) PMID:28522854; 10 more
- Ldh (Lactate dehydrogenase): (embryonic stage 16, RNA in situ); (embryonic stage 14, RNA in situ); 2 more
- cer (crammer): (embryonic stage 15, RNA in situ) PMID:17409713; (embryonic stage 17, RNA in situ) PMID:17409713; 1 more
- Rbp6 (RNA-binding protein 6): (embryonic stage 17, RNA in situ) PMID:23209605; (embryonic stage 16, RNA in situ) PMID:23209605; 2 more
- sro (shroud): (larval stage, RNA in situ) PMID:20501590
- amn (amnesiac): (wandering third instar larval stage, in situ reporter) PMID:16182526
- Hr4 (Hormone receptor 4): (third instar larval stage, immunohistochemistry) PMID:21980261
- nvd (neverland): (wandering third instar larval stage, RNA in situ) PMID:16763204
- wdb (widerborst): (wandering third instar larval stage, in situ reporter)
- Ance (Angiotensin converting enzyme): (embryonic stage 13, RNA in situ); (embryonic stage 16, RNA in situ); 2 more
- woc (without children): (third instar larval stage, immunohistochemistry) PMID:18367553
- Cyp4g1 (Cytochrome P450 4g1): (third instar larval stage, RNA in situ)
- ftz-f1 (ftz transcription factor 1): (wandering third instar larval stage, RNA in situ) PMID:23637637; (third instar larval stage, immunohistochemistry) PMID:18367553
- Sumo (Small ubiquitin like modifier): (third instar larval stage, immunohistochemistry) PMID:18367553
- kni (knirps): (second instar larval stage, immunohistochemistry) PMID:24945799; (third instar larval stage, immunohistochemistry) PMID:24945799; 1 more
- Cam (Calmodulin): (larval stage, in situ reporter) PMID:9584098
- foxo (forkhead box, sub-group O): (early third instar larval stage, immunohistochemistry) PMID:25421296
- Sap130 (Sin3A-associated protein 130): (wandering third instar larval stage, in situ reporter)
- Cyp6t3 (Cytochrome P450 6t3): (third instar larval stage, RNA in situ) PMID:21980261
- pes (peste): (wandering third instar larval stage, RNA in situ) PMID:23637637
- br (broad): (third instar larval stage, immunohistochemistry) PMID:24173800; (third instar - uncleared gut stage, immunohistochemistry) PMID:14978057; 10 more
- Hr51 (Hormone receptor 51): (wandering third instar larval stage, in situ reporter)
- lncRNA:Hsromega (Heat shock RNA omega): (third instar larval stage, in situ reporter) PMID:8641048; (third instar larval stage, RNA in situ) PMID:8641048
- usp (ultraspiracle): (early third instar larval stage, immunohistochemistry) PMID:25421296
- Kr-h1 (Kruppel homolog 1): (wandering third instar larval stage, in situ reporter) PMID:29255055; (wandering third instar larval stage, RNA in situ) PMID:29255055
- Cpr11A (Cuticular protein 11A): (embryonic stage 13, RNA in situ); (embryonic stage 14, RNA in situ); 2 more
- Pka-C1 (Protein kinase, cAMP-dependent, catalytic subunit 1): (larval stage, in situ reporter) PMID:9584098
- CG12814 (uncharacterized protein): (wandering third instar larval stage, in situ reporter)
- sc (scute): (embryonic stage 15, RNA in situ); (embryonic stage 13, RNA in situ); 2 more
- CG31145 (uncharacterized protein): (wandering third instar larval stage, in situ reporter)
- spok (spookier): (second instar larval stage, in situ reporter) PMID:30213867; (third instar larval stage, in situ reporter) PMID:28528906; 9 more
- Hs6st (Heparan sulfate 6-O-sulfotransferase): (embryonic stage 16, RNA in situ); (embryonic stage 14, RNA in situ); 2 more
- apt (apontic): (wandering third instar larval stage, in situ reporter)
- Vha100-4 (Vacuolar H[+] ATPase 100kD subunit 4): (embryonic stage 14, RNA in situ); (embryonic stage 13, RNA in situ); 2 more
- mld (molting defective): (third instar larval stage, immunohistochemistry) PMID:18367553
- gce (germ cell-expressed bHLH-PAS): (third instar larval stage L2, in situ reporter) PMID:28522854; (third instar larval stage, in situ reporter) PMID:28522854; 9 more
- Msr-110 (Msr-110): (embryonic stage 13, RNA in situ); (embryonic stage 14, RNA in situ); 2 more
- phtm (phantom): (embryonic stage 15, RNA in situ) PMID:19289821; (wandering third instar larval stage, in situ reporter) PMID:16182527; 14 more
- Hsp60C (Heat shock protein 60C): (third instar larval stage, RNA in situ) PMID:16385159
- Chc (Clathrin heavy chain): (embryonic stage 17, immunohistochemistry)
- GstE14 (Glutathione S transferase E14): (wandering third instar larval stage, RNA in situ) PMID:25300303; (embryonic stage 16, RNA in situ) PMID:25300303
- Plc21C (Phospholipase C at 21C): (wandering third instar larval stage, in situ reporter)
- spen (split ends): (wandering third instar larval stage, in situ reporter)
- sad (shadow): (embryonic stage 16, RNA in situ) PMID:19289821; (third instar larval stage, RNA in situ) PMID:19289821; 4 more
- Lk (Leucokinin): (third instar larval stage, in situ reporter) PMID:19941006; (third instar larval stage, immunohistochemistry) PMID:19941006
- Fmo-2 (Flavin-containing monooxygenase 2): (embryonic stage 16, RNA in situ); (embryonic stage 14, RNA in situ); 2 more
